Organism: Homo sapiens
Source: ChEA3 tissue library, other lower GI
Content: genes co-expressed with the factor in samples of this tissue

Co-expressed genes (300):
RHEX, ZMYND8, ALDH6A1, AK7, RORC, DNAH5, CFAP251, CAPS, HOXB6, PAX2, GPT2, DCDC1, GMPR, HOXB7, TPD52L1, CITED4, DRC9, RNASET2, PLPP2, ATP6V1C2, FAM177A1, PAPSS1, PRKX, LARGE2, ARHGEF35,
ASRGL1, HOXB4, LARP1B, ANKRD18A, TMEM154, MGST2, SLC35E3, SVIP, TMEM101, ILDR1, MTA3, DRC2, HEBP2, ST3GAL6, UPK1B, TEC, DUOX1, HGD, MAGIX, HOXB5, TSLIG3C, ABCG1, TRIM73, ICA1, ORMDL2,
DNAJC15, ZNF611, MSX1, CTC-479C5.12, SHTN1, HINFP, MOGAT1, SLC25A35, PROSER2, ZNF652, ELAPOR1, PPP1R13L, CFAP221, MTRNR2L4, MANSC1, ARSD, PHLPP1, RASEF, PRR34, APOL2, PLCB4, ANKUB1, MPHOSPH8, RPS6KA5, FHAD1,
CFAP77, SYAP1, HOMER2, CCDC191, CFAP90, SLC24A4, SMIM22, BBOF1, PIR, THEM4, CD200, EXPH5, DRC1, DNAAF1, DYDC2, AP1S3, NEK5, RSPH3, LIMS4, SLTM, TAF1D, UPF2, PNPT1, IL20RA, TLR5,
APOL1, GSTO2, FOXJ1, CICP27, STPG1, POLN, EYA2, ARHGAP8, LIMS3, SH2D3A, NHERF2, HOATZ, MAP7, NWD1, SYTL3, PHACTR4, LRRC1, MMP26, CEACAM22P, CES4A, CFAP107, ZBTB8B, SOX7, MAGI1, NPIPB3,
TMEM161B, JHY, CFAP157, BACE2, GARRE1, MUC1, AL928654.7, TMEM134, CNKSR1, CHD6, CFAP57, NUBPL, SYNE4, HOXB8, DDX46, ETFBKMT, DLX6, SLC30A2, NAPSB, SORBS2, GCNT2, DNAAF11, C15orf40, ENTPD3, GOSR1,
IFT54, UCP2, ZNF528, CCDC146, SCGB2A2, SNX22, GPAA1P2, RIBC2, RP11-1223D19.1, ADGB, ZNF321P, DUOXA1, BICDL2, MRI1, TLCD1, DLEC1, SGK3, LRRC74B, TMC4, SNTN, ZNF506, SCGB2A1, SAT1, CNOT11, RP11-680E19.1,
CMTM7, LRRC71, ZNF101, FOXA2, CFAP65, ZRSR2, LTBR, FAAH2, SOX17, GCNA, RSRC2, SKAP1, LRTOMT, VAMP8, C18orf32, SYTL1, ECI1, CRIP2, CSPP1, MORN3, RP11-124D2.7, BRD7, CWF19L2, DLX5, PITPNM3,
KCNK6, SERINC2, CFAP52, UQCRHL, ZNF814, TEKT1, RNF183, PLCB1, NOM1, ORC6, TESMIN, CRIP1, VWA3A, STX18, DENND6B, ATP6V1H, DRC12, CTRC, DNAJB13, PLA2G2C, SCNN1A, ZBBX, WHAMM, CCDC24, TOGARAM2,
ODAD4, RAD9A, PSENEN, SAMD10, NEIL1, SLC25A29, AC009967.3, ZNF844, RINL, A2ML1, NPHP1, MMACHC, AC073065.3, MT1F, ALKAL2, DUSP4, RNPC3, CEP104, ZDHHC24, DRC3, TFCP2L1, GOLGA2, ISG20, ARL4C, FAM133B,
MT1G, ERLEC1, FAM81B, CFAP45, DRC8, DYNC1I2, ZNF7, ARSG, TSNAXIP1, CYB561, ATP5ME, DEFB1, AC004019.10, CDHR4, ZNF396, ELP3, SPAG17, SMARCC1, SGO2, MRPS17, HYDIN, ERICH1, STMND1, MT1E, COX17,
CCDC81, ROPN1L, CABP4, SLC34A2, TSTD1, CTNNA2, SERPINB9, GIGYF2, PLAAT3, NALF2, ACP3, DYNLRB2, LRRFIP1, WDR91, AP1M2, ZNF486, USP4, EFCAB12, SPA17, SPRYD4, RALBP1, POLR3K, GGCX, DNAAF4, CIMAP3

Transcription factor: POU5F1B (POU class 5 homeobox 1B)
